interparietal bone hypoplasia
Mus musculus, Mouse Genome Informatics, Mammalian Phenotype annotations of single-gene genotypes

decrease in the number of normal cells in normal arrangement in the interparietal bone, typically resulting in decreased size

Identifier: MP:0004385
Synonyms: hypoplastic interparietal bone
Parent terms: is a small interparietal bone

Genes whose perturbation gives this phenotype (5):
- Gja1 (gap junction protein, alpha 1): Gja1<tm1Kdr>/Gja1<tm1Kdr> PMID:11076975
- Runx2 (runt related transcription factor 2): Runx2<tm1Mjo>/Runx2<+> PMID:9182764
- Sc5d (sterol-C5-desaturase): Sc5d<tm1Fdp>/Sc5d<tm1Fdp> PMID:12812989
- Tbx1 (T-box 1): Tbx1<tm1.1Dsr>/Tbx1<tm1.1Dsr> PMID:25209980
- Wdr19 (WD repeat domain 19): Wdr19<twto>/Wdr19<twto> PMID:22228095
